# double-stranded RNA adenosine deaminase activity (GO:0003726)

Organism: Homo sapiens
Source: miEAA, GO Annotations indirect mature

microRNAs (92):
- hsa-miR-1226-3p
- hsa-miR-5787
- hsa-miR-181b-3p
- hsa-miR-548ah-5p
- hsa-miR-3666
- hsa-miR-6779-5p
- hsa-miR-130b-3p
- hsa-miR-4722-5p
- hsa-miR-301a-3p
- hsa-miR-27b-3p
- hsa-miR-34a-5p
- hsa-miR-561-5p
- hsa-miR-526b-3p
- hsa-miR-4728-5p
- hsa-miR-27a-3p
- hsa-miR-7106-5p
- hsa-miR-454-3p
- hsa-miR-4430
- hsa-miR-519b-3p
- hsa-miR-6883-5p
- hsa-miR-193b-3p
- hsa-miR-18a-3p
- hsa-miR-449b-3p
- hsa-miR-124-3p
- hsa-miR-16-5p
- hsa-miR-2681-5p
- hsa-miR-6768-3p
- hsa-miR-1273h-5p
- hsa-miR-3689b-3p
- hsa-miR-548f-5p
- hsa-miR-4794
- hsa-miR-548aw
- hsa-miR-3605-5p
- hsa-miR-1324
- hsa-miR-1468-3p
- hsa-miR-4272
- hsa-miR-484
- hsa-miR-4796-3p
- hsa-miR-218-5p
- hsa-miR-4753-5p
- hsa-miR-30b-3p
- hsa-miR-432-5p
- hsa-miR-6799-5p
- hsa-miR-144-5p
- hsa-miR-6776-3p
- hsa-miR-301b-3p
- hsa-miR-93-5p
- hsa-miR-873-5p
- hsa-miR-497-3p
- hsa-miR-1-3p
- hsa-miR-149-3p
- hsa-miR-3689a-3p
- hsa-miR-4295
- hsa-miR-519c-3p
- hsa-miR-130a-3p
- hsa-miR-3652
- hsa-miR-140-3p
- hsa-miR-106a-5p
- hsa-miR-4420
- hsa-miR-3609
- hsa-miR-3616-5p
- hsa-miR-519d-3p
- hsa-miR-34c-3p
- hsa-miR-889-5p
- hsa-miR-3689c
- hsa-miR-573
- hsa-miR-17-5p
- hsa-miR-664a-5p
- hsa-miR-4795-5p
- hsa-miR-3117-5p
- hsa-miR-5000-5p
- hsa-miR-5580-5p
- hsa-miR-548g-5p
- hsa-miR-548x-5p
- hsa-miR-20a-5p
- hsa-miR-148a-3p
- hsa-miR-6894-5p
- hsa-miR-625-5p
- hsa-miR-6842-3p
- hsa-miR-6871-5p
- hsa-miR-1286
- hsa-miR-2392
- hsa-miR-106b-5p
- hsa-miR-181b-2-3p
- hsa-miR-4505
- hsa-miR-6780a-5p
- hsa-miR-197-3p
- hsa-miR-20b-5p
- hsa-miR-548aj-5p
- hsa-miR-26b-5p
- hsa-miR-519a-3p
- hsa-miR-6785-5p
